acetyl-CoA transmembrane transporter activity
Xenopus laevis, Gene Ontology annotations

Enables the transfer of acetyl-CoA from one side of a membrane to the other. Acetyl-CoA is a derivative of coenzyme A in which the sulfhydryl group is acetylated; it is a metabolite derived from several pathways (e.g. glycolysis, fatty acid oxidation, amino-acid catabolism) and is further metabolized by the tricarboxylic acid cycle. It is a key intermediate in lipid and terpenoid biosynthesis.

Identifier: GO:0008521
Parent terms: is a organophosphate ester transmembrane transporter activity; is a nucleobase-containing compound transmembrane transporter activity; is a sulfur compound transmembrane transporter activity
Aspect: molecular function
Evidence codes: IEA electronic annotation

Genes annotated directly (2):
- slc33a1.L (solute carrier family 33 (acetyl-CoA transporter), member 1 L homeolog): enables, IEA
- slc33a1.S (solute carrier family 33 (acetyl-CoA transporter), member 1 S homeolog): enables, IEA
